TRIM14 (Homo sapiens): relations recorded in curated interaction databases

TRIM14 interacts with AAR2 (BioGRID) [PMID 29053956]; ABCF3 (BioGRID) [PMID 29053956]; ABI1 (BioGRID) [PMID 29053956]; ACLY (BioGRID) [PMID 29053956]; ACP1 (BioGRID) [PMID 29053956]; ACTA2 (BioGRID) [PMID 29053956]; ACTR3 (BioGRID) [PMID 29053956]; ADAMTS12 (IntAct/BioGRID) [PMID 32296183]; AGK (BioGRID) [PMID 29053956]; AGTRAP (BioGRID) [PMID 29053956]; AHSA1 (BioGRID) [PMID 29053956]; AKAP12 (BioGRID) [PMID 29053956]; AKAP8L (BioGRID) [PMID 29053956]; AKT1S1 (BioGRID) [PMID 29053956]; ALDH18A1 (BioGRID) [PMID 29053956]; ALG13 (BioGRID) [PMID 29053956]; ALYREF (BioGRID) [PMID 29053956]; AMOT (BioGRID) [PMID 29053956]; ANKS1A (BioGRID) [PMID 29053956]; AP3M1 (BioGRID) [PMID 29053956]; APRT (BioGRID) [PMID 29053956]; ARMC8 (BioGRID) [PMID 29053956]; ASNS (BioGRID) [PMID 29053956]; ATAD5 (BioGRID) [PMID 29053956]; ATG3 (BioGRID) [PMID 29053956].
TRIM14 interacts with ATP1B1 (BioGRID) [PMID 29053956]; ATP1B3 (BioGRID) [PMID 29053956]; ATP2A2 (BioGRID) [PMID 29053956]; ATP5PB (BioGRID) [PMID 29053956]; ATP5PO (BioGRID) [PMID 29053956]; ATP6V1H (BioGRID) [PMID 29053956]; BAG3 (BioGRID) [PMID 29053956]; BAG6 (BioGRID) [PMID 29053956]; BAX (BioGRID) [PMID 29053956]; BCAT1 (BioGRID) [PMID 29053956]; BICD2 (BioGRID) [PMID 29053956]; BIRC3 (BioGRID) [PMID 30948266]; BMI1 (IntAct) [PMID 34316702]; BNC1 (BioGRID) [PMID 33961781]; BOLA2 (BioGRID) [PMID 29053956]; BOLA2B (BioGRID) [PMID 29053956]; BRCC3 (BioGRID) [PMID 29053956]; BYSL (IntAct/BioGRID) [PMID 32296183]; C7orf50 (BioGRID) [PMID 29053956]; CAND1 (BioGRID) [PMID 29053956]; CANX (BioGRID) [PMID 29053956]; CAPN1 (BioGRID) [PMID 29053956]; CAPZB (BioGRID) [PMID 29053956]; CARD9 (IntAct/BioGRID) [PMID 32296183]; CBX3 (BioGRID) [PMID 29053956].
TRIM14 interacts with CCDC125 (IntAct/BioGRID) [PMID 32296183]; CCDC57 (IntAct/BioGRID) [PMID 32296183]; CCDC6 (IntAct/BioGRID) [PMID 32296183]; CCT3 (BioGRID) [PMID 29053956]; CDC37 (BioGRID) [PMID 29053956]; CDK9 (BioGRID) [PMID 29053956]; CDKAL1 (BioGRID) [PMID 29053956]; CENPC (BioGRID) [PMID 29053956]; CEP97 (BioGRID) [PMID 29053956]; CGAS (BioGRID) [PMID 30471916]; CHCHD3 (BioGRID) [PMID 29053956]; CIB3 (IntAct/BioGRID) [PMID 32296183]; CKS1B (IntAct/BioGRID) [PMID 32296183]; CLINT1 (BioGRID) [PMID 29053956]; CLNS1A (BioGRID) [PMID 29053956]; CNOT9 (BioGRID) [PMID 29053956]; COMMD3 (BioGRID) [PMID 29053956]; COPB2 (BioGRID) [PMID 29053956]; COPS6 (BioGRID) [PMID 29053956]; COX5B (BioGRID) [PMID 29053956]; CRKL (BioGRID) [PMID 29053956]; CSPP1 (BioGRID) [PMID 29053956]; CSRP2 (BioGRID) [PMID 29053956]; CUL1 (BioGRID) [PMID 29053956]; CUL3 (BioGRID) [PMID 35563538].
TRIM14 interacts with DBN1 (BioGRID) [PMID 29053956]; DCD (BioGRID) [PMID 29053956]; DCTN4 (BioGRID) [PMID 29053956]; DDX3X (BioGRID) [PMID 29053956]; DDX50 (BioGRID) [PMID 29053956]; DHCR7 (BioGRID) [PMID 29053956]; DHRS7B (BioGRID) [PMID 29053956]; DHX58 (BioGRID) [PMID 33373584]; DIS3 (BioGRID) [PMID 29053956]; DNAJA4 (BioGRID) [PMID 29053956]; DNAJB1 (BioGRID) [PMID 29053956]; DPM1 (BioGRID) [PMID 29053956]; DPYSL2 (BioGRID) [PMID 29053956]; DRG1 (BioGRID) [PMID 29053956]; DYNC1I2 (BioGRID) [PMID 29053956]; DYNLL1 (BioGRID) [PMID 29053956]; DYNLT1 (BioGRID) [PMID 29053956]; EFTUD2 (BioGRID) [PMID 29053956]; EIF2S1 (BioGRID) [PMID 29053956]; EIF3G (BioGRID) [PMID 29053956]; EIF4E2 (BioGRID) [PMID 29053956]; EIF4EBP1 (BioGRID) [PMID 29053956]; EIF4G1 (BioGRID) [PMID 29053956]; ELOB (BioGRID) [PMID 29053956]; ELP1 (BioGRID) [PMID 29053956].
TRIM14 interacts with ENO1 (BioGRID) [PMID 29053956]; ERCC3 (IntAct/BioGRID) [PMID 32296183]; ERLIN2 (BioGRID) [PMID 29053956]; ETFBKMT (BioGRID) [PMID 29053956]; EXOC8 (IntAct/BioGRID) [PMID 32296183]; FAM50B (IntAct/BioGRID) [PMID 32296183]; FAR1 (BioGRID) [PMID 29053956]; FAT1 (BioGRID) [PMID 29053956]; FLII (BioGRID) [PMID 29053956]; G3BP2 (BioGRID) [PMID 29053956]; G6PD (BioGRID) [PMID 29053956]; GCDH (BioGRID) [PMID 29053956]; GCLM (BioGRID) [PMID 29053956]; GID8 (BioGRID) [PMID 29053956]; GMDS (BioGRID) [PMID 29053956]; GOLGA2 (IntAct/BioGRID) [PMID 32296183]; GOLGA6L9 (IntAct/BioGRID) [PMID 32296183]; GSR (BioGRID) [PMID 29053956]; GSTM3 (BioGRID) [PMID 29053956]; H2AJ (BioGRID) [PMID 29053956]; HACD3 (BioGRID) [PMID 29053956]; HADHA (BioGRID) [PMID 29053956]; HAT1 (BioGRID) [PMID 29053956]; HAUS1 (BioGRID) [PMID 29053956]; HAX1 (BioGRID) [PMID 29053956].
TRIM14 interacts with HCCS (BioGRID) [PMID 29053956]; HCFC1 (BioGRID) [PMID 29053956]; HDAC2 (BioGRID) [PMID 29053956]; HDHD5 (BioGRID) [PMID 29053956]; HERC3 (BioGRID) [PMID 29053956]; HEXIM2 (IntAct/BioGRID) [PMID 32296183]; HGH1 (BioGRID) [PMID 29053956]; HNRNPA0 (BioGRID) [PMID 29053956]; HNRNPC (BioGRID) [PMID 29053956]; HNRNPD (BioGRID) [PMID 29053956]; HNRNPF (IntAct/BioGRID) [PMID 32296183]; HNRNPH3 (BioGRID) [PMID 29053956]; HNRNPR (BioGRID) [PMID 29053956]; HSD17B10 (BioGRID) [PMID 29053956]; HSD17B12 (BioGRID) [PMID 29053956]; HSPB1 (BioGRID) [PMID 29053956]; HTRA2 (BioGRID) [PMID 29053956]; IARS1 (BioGRID) [PMID 29053956]; IDH3B (BioGRID) [PMID 29053956]; IGF2BP3 (BioGRID) [PMID 29053956]; IHO1 (IntAct/BioGRID) [PMID 32296183]; IKBKG (BioGRID) [PMID 24379373, 31070748]; IPO5 (BioGRID) [PMID 29053956]; IPO7 (BioGRID) [PMID 29053956]; IRAK1 (BioGRID) [PMID 29053956].
TRIM14 interacts with ISYNA1 (BioGRID) [PMID 29053956]; ITM2A (BioGRID) [PMID 29053956]; IVNS1ABP (BioGRID) [PMID 29053956]; JUP (BioGRID) [PMID 29053956]; KAT2B (BioGRID) [PMID 29053956]; KCTD12 (BioGRID) [PMID 29053956]; KHSRP (BioGRID) [PMID 29053956]; KIF3A (BioGRID) [PMID 29053956]; KIFC3 (IntAct/BioGRID) [PMID 32296183]; KLC2 (BioGRID) [PMID 29053956]; LAMTOR1 (BioGRID) [PMID 29053956]; LARP1 (BioGRID) [PMID 29053956]; LARP4 (BioGRID) [PMID 29053956]; LNX1 (IntAct/BioGRID) [PMID 32296183]; LRRFIP1 (BioGRID) [PMID 29053956]; LRRFIP2 (BioGRID) [PMID 29053956]; LTV1 (BioGRID) [PMID 29053956]; MAEA (BioGRID) [PMID 29053956]; MAP3K7 (BioGRID) [PMID 31070748]; MAPRE2 (BioGRID) [PMID 29053956]; MAPRE3 (IntAct/BioGRID) [PMID 32296183]; MAVS (BioGRID) [PMID 24379373, 29053956]; MCM4 (BioGRID) [PMID 29053956]; MCM5 (BioGRID) [PMID 29053956]; MCM6 (BioGRID) [PMID 29053956].
TRIM14 interacts with MICALL1 (BioGRID) [PMID 29053956]; MITD1 (BioGRID) [PMID 29053956]; MLF2 (BioGRID) [PMID 29053956]; MMS19 (BioGRID) [PMID 29053956]; MNAT1 (BioGRID) [PMID 29053956]; MRPL24 (BioGRID) [PMID 29053956]; MRPS22 (BioGRID) [PMID 29053956]; MSH2 (BioGRID) [PMID 29053956]; MSH6 (BioGRID) [PMID 29053956]; MSI1 (BioGRID) [PMID 29053956]; MT-CO2 (BioGRID) [PMID 29053956]; MTA2 (BioGRID) [PMID 29053956]; MTMR4 (BioGRID) [PMID 28675297]; MTPN (BioGRID) [PMID 29053956]; MYH9 (BioGRID) [PMID 29053956]; MYO15B (BioGRID) [PMID 32296183]; NAMPT (BioGRID) [PMID 29053956]; NAP1L1 (BioGRID) [PMID 29053956]; NAP1L4 (BioGRID) [PMID 29053956]; NCAPG (BioGRID) [PMID 29053956]; NCK1 (IntAct/BioGRID) [PMID 26496610]; NCOR1 (BioGRID) [PMID 29053956]; NDUFA9 (BioGRID) [PMID 29053956]; NFAT5 (BioGRID) [PMID 29053956]; NFKB1 (BioGRID) [PMID 29053956].
TRIM14 interacts with NONO (BioGRID) [PMID 29053956]; NPC2 (BioGRID) [PMID 29053956]; NPLOC4 (BioGRID) [PMID 29053956]; NSFL1C (BioGRID) [PMID 29053956]; NUP93 (BioGRID) [PMID 29053956]; OGA (BioGRID) [PMID 29053956]; OSBPL9 (BioGRID) [PMID 29053956]; PABPN1 (BioGRID) [PMID 29053956]; PARP1 (BioGRID) [PMID 29053956]; PCBP2 (BioGRID) [PMID 29053956]; PCCA (BioGRID) [PMID 29053956]; PCGF6 (BioGRID) [PMID 29053956]; PDIA6 (BioGRID) [PMID 29053956]; PEPD (BioGRID) [PMID 29053956]; PGAM4 (BioGRID) [PMID 29053956]; PGD (BioGRID) [PMID 29053956]; PHF11 (BioGRID) [PMID 29053956]; PIM2 (BioGRID) [PMID 29053956]; PLCG1 (BioGRID) [PMID 29053956]; POLD3 (BioGRID) [PMID 29053956]; POLR1C (IntAct/BioGRID) [PMID 32296183]; POLR2G (BioGRID) [PMID 29053956]; PPP1CB (BioGRID) [PMID 29053956]; PPP2R1B (BioGRID) [PMID 29053956]; PPP2R3C (BioGRID) [PMID 29053956].
TRIM14 interacts with PPP4C (BioGRID) [PMID 33961781]; PPP4R3B (BioGRID) [PMID 29053956]; PPP6C (BioGRID) [PMID 29053956]; PRDM6 (IntAct/BioGRID) [PMID 32296183]; PRDX4 (BioGRID) [PMID 29053956]; PRDX6 (BioGRID) [PMID 29053956]; PRIM2 (BioGRID) [PMID 29053956]; PRKAA2 (BioGRID) [PMID 29053956]; PRKAB2 (IntAct/BioGRID) [PMID 32296183]; PRKAG2 (BioGRID) [PMID 29053956]; PRMT3 (BioGRID) [PMID 29053956]; PRMT5 (BioGRID) [PMID 29053956]; PRPF19 (BioGRID) [PMID 29053956]; PRPF31 (IntAct/BioGRID) [PMID 32296183]; PSMA1 (BioGRID) [PMID 29053956]; PSMA2 (BioGRID) [PMID 29053956]; PSMB3 (BioGRID) [PMID 29053956]; PSMB5 (BioGRID) [PMID 29053956]; PSMB6 (BioGRID) [PMID 29053956]; PSMB7 (BioGRID) [PMID 29053956]; PSMC3 (BioGRID) [PMID 29053956]; PSMC4 (BioGRID) [PMID 29053956]; PSMD1 (BioGRID) [PMID 29053956]; PSMD10 (BioGRID) [PMID 29053956]; PSMD3 (BioGRID) [PMID 29053956].
TRIM14 interacts with PSMD4 (BioGRID) [PMID 29053956]; PSMD9 (BioGRID) [PMID 29053956]; PTPN21 (IntAct/BioGRID) [PMID 32296183]; PUM1 (BioGRID) [PMID 29053956]; PURA (BioGRID) [PMID 29053956]; PYCR1 (BioGRID) [PMID 29053956]; PYCR2 (BioGRID) [PMID 29053956]; PYCR3 (BioGRID) [PMID 29053956]; PYGL (BioGRID) [PMID 29053956]; RAB5A (BioGRID) [PMID 29053956]; RAB9A (BioGRID) [PMID 29053956]; RABEP1 (BioGRID) [PMID 29053956]; RAD23B (BioGRID) [PMID 29053956]; RAD51D (IntAct/BioGRID) [PMID 32296183]; RAF1 (BioGRID) [PMID 36244648]; RAN (BioGRID) [PMID 29053956]; RANBP1 (BioGRID) [PMID 29053956]; RANGAP1 (BioGRID) [PMID 29053956]; RBBP4 (BioGRID) [PMID 29053956]; RBBP7 (BioGRID) [PMID 29053956]; RBM33 (BioGRID) [PMID 29053956]; RBM39 (BioGRID) [PMID 29053956]; RBM8A (BioGRID) [PMID 29053956]; RBMXL2 (BioGRID) [PMID 29053956]; RCN1 (BioGRID) [PMID 29053956].
TRIM14 interacts with RIGI (BioGRID) [PMID 29053956]; RIPK2 (BioGRID) [PMID 29053956]; RLF (BioGRID) [PMID 29053956]; RNF125 (BioGRID) [PMID 28476934]; RNF2 (BioGRID) [PMID 24457600]; RNF20 (BioGRID) [PMID 29053956]; RNH1 (BioGRID) [PMID 29053956]; RPA1 (BioGRID) [PMID 29053956]; RPA3 (BioGRID) [PMID 29053956]; RPL19 (BioGRID) [PMID 29053956]; RPL23A (BioGRID) [PMID 29053956]; RPL26L1 (BioGRID) [PMID 29053956]; RPL27A (BioGRID) [PMID 29053956]; RPL31 (BioGRID) [PMID 29053956]; RPL35A (BioGRID) [PMID 29053956]; RPL9 (BioGRID) [PMID 29053956]; RPL9P7 (BioGRID) [PMID 29053956]; RPL9P8 (BioGRID) [PMID 29053956]; RPN2 (BioGRID) [PMID 29053956]; RPS13 (BioGRID) [PMID 29053956]; RPS15 (BioGRID) [PMID 29053956]; RPS19 (BioGRID) [PMID 29053956]; RPS7 (BioGRID) [PMID 29053956]; RTRAF (BioGRID) [PMID 29053956]; SAMD1 (IntAct/BioGRID) [PMID 26496610].
TRIM14 interacts with SAMHD1 (BioGRID) [PMID 29053956]; SDF4 (BioGRID) [PMID 29053956]; SEC23IP (BioGRID) [PMID 29053956]; SEPTIN2 (BioGRID) [PMID 29053956]; SEPTIN6 (BioGRID) [PMID 29053956]; SEPTIN9 (BioGRID) [PMID 29053956]; SERPINH1 (BioGRID) [PMID 29053956]; SF3B2 (BioGRID) [PMID 29053956]; SF3B4 (BioGRID) [PMID 29053956]; SF3B6 (BioGRID) [PMID 29053956]; SFXN1 (BioGRID) [PMID 29053956]; SHTN1 (BioGRID) [PMID 29053956]; SLC16A1 (BioGRID) [PMID 29053956]; SLC1A5 (BioGRID) [PMID 29053956]; SLC25A10 (BioGRID) [PMID 29053956]; SLC25A11 (BioGRID) [PMID 29053956]; SLC25A13 (BioGRID) [PMID 29053956]; SLC25A6 (BioGRID) [PMID 29053956]; SLC3A2 (BioGRID) [PMID 29053956]; SLF2 (IntAct/BioGRID) [PMID 32296183]; SMARCB1 (BioGRID) [PMID 29053956]; SMC4 (BioGRID) [PMID 29053956]; SMIM3 (BioGRID) [PMID 29053956]; SNRPA1 (BioGRID) [PMID 29053956]; SNRPD2 (BioGRID) [PMID 29053956].
TRIM14 interacts with SOCS1 (BioGRID) [PMID 31668806]; SPDL1 (BioGRID) [PMID 29053956]; SPG21 (IntAct/BioGRID) [PMID 32296183]; SRI (BioGRID) [PMID 29053956]; SRP14 (BioGRID) [PMID 29053956]; SRSF2 (BioGRID) [PMID 29053956]; SRSF4 (BioGRID) [PMID 29053956]; SSR3 (BioGRID) [PMID 29053956]; STAU1 (BioGRID) [PMID 29053956]; STIP1 (BioGRID) [PMID 29053956]; STK38 (BioGRID) [PMID 29053956]; STRAP (BioGRID) [PMID 29053956]; STUB1 (BioGRID) [PMID 29053956]; SUCLG1 (BioGRID) [PMID 29053956]; TARS1 (BioGRID) [PMID 29053956]; TAX1BP1 (BioGRID) [PMID 29053956]; TBK1 (BioGRID) [PMID 24379373]; TFAM (BioGRID) [PMID 29053956]; TGOLN2 (BioGRID) [PMID 29053956]; TIMM44 (BioGRID) [PMID 29053956]; TIMMDC1 (BioGRID) [PMID 29053956]; TMEM167A (BioGRID) [PMID 29053956]; TNKS1BP1 (BioGRID) [PMID 29053956]; TP53BP1 (BioGRID) [PMID 29053956]; TRAF2 (IntAct/BioGRID) [PMID 32296183].
TRIM14 interacts with TRAF3 (BioGRID) [PMID 24379373]; TRIP13 (BioGRID) [PMID 29053956]; TSGA10 (IntAct/BioGRID) [PMID 32296183]; TSN (BioGRID) [PMID 29053956]; TSNAX (BioGRID) [PMID 29053956]; TTC27 (BioGRID) [PMID 29053956]; TUBA8 (BioGRID) [PMID 29053956]; TUBB2A (BioGRID) [PMID 29053956]; TUBB3 (BioGRID) [PMID 29053956]; TUBB6 (BioGRID) [PMID 29053956]; UBE2B (BioGRID) [PMID 29053956]; UBE2N (BioGRID) [PMID 29053956]; UBR5 (BioGRID) [PMID 29053956]; UFD1 (BioGRID) [PMID 29053956]; UNC45A (BioGRID) [PMID 29053956]; UNK (BioGRID) [PMID 29053956]; USP14 (BioGRID) [PMID 29053956]; VCL (BioGRID) [PMID 29053956]; VDAC3 (BioGRID) [PMID 29053956]; VIM (IntAct/BioGRID) [PMID 29053956, 32296183]; VPS28 (BioGRID) [PMID 29053956]; VPS37C (BioGRID) [PMID 29053956]; WASF1 (BioGRID) [PMID 29053956]; WDR26 (BioGRID) [PMID 29053956]; WDR35 (BioGRID) [PMID 29053956].
TRIM14 interacts with WRNIP1 (BioGRID) [PMID 29053956]; YBX3 (BioGRID) [PMID 29053956]; ZC4H2 (BioGRID) [PMID 29053956]; ZFP36L2 (BioGRID) [PMID 29053956]; ZGPAT (IntAct/BioGRID) [PMID 32296183]; ZNF652 (BioGRID) [PMID 29053956]; ZYX (BioGRID) [PMID 29053956].